# abnormal mandibular condyloid process morphology

Organism: Mus musculus
Source: Mouse Genome Informatics, Mammalian Phenotype annotations of single-gene genotypes

any structural anomaly of the round bump of bone and constricted neck portion that arises from the upper surface of the mandibular ramus (perpendicular portion) and articulates with the articular disk of the temporomandibular joint

Genes whose perturbation gives this phenotype (7):
- Npr2 (natriuretic peptide receptor 2): Npr2<cn>/Npr2<cn> PMID:886262
- Ednra (endothelin receptor type A): Ednra<m1Mhda>/Ednra<m1Mhda> PMID:27671791
- Dlx6 (distal-less homeobox 6): Dlx5/Dlx6<tm1Levi>/Dlx5/Dlx6<tm1Levi> PMID:12434331
- Dlx5 (distal-less homeobox 5): Dlx5<tm1Jlr>/Dlx5<tm1Jlr> PMID:10433912; Dlx5/Dlx6<tm1Levi>/Dlx5/Dlx6<tm1Levi> PMID:12434331
- Idua (iduronidase, alpha-L): Idua<tm1Efn>/Idua<tm1Efn> PMID:15111796
- Spry2 (sprouty RTK signaling antagonist 2): Spry2<tm1.1Mrt>/Spry2<tm1.1Mrt> PMID:34423857
- Ror2 (receptor tyrosine kinase-like orphan receptor 2): Ror2<tm1Ymi>/Ror2<tm1Ymi> PMID:14745966

Further genes annotated to more specific terms (11):
Rspo2, Gli2, Zfhx4, Chrd, Br, Trps1, Cacna1s, Hhat, Tgfb2, Prkra, Zeb1

Identifier: MP:0004595
Synonyms: abnormal condyloid process of the mandible morphology
Parent terms: is a abnormal mandibular ramus morphology
Child terms with annotated genes: absent mandibular condyloid process (3); small mandibular condyloid process (10)
